# TTLL5

Organism: Homo sapiens
Source: miEAA, NPInter mature

microRNAs (32):
hsa-miR-103a-2-5p, hsa-miR-106a-3p, hsa-miR-106b-3p, hsa-miR-107, hsa-miR-1271-3p, hsa-miR-1301-3p, hsa-miR-17-3p, hsa-miR-195-3p, hsa-miR-196b-3p, hsa-miR-200b-5p, hsa-miR-200c-3p, hsa-miR-20a-3p, hsa-miR-20b-3p, hsa-miR-219a-5p, hsa-miR-28-3p, hsa-miR-3139, hsa-miR-370-3p, hsa-miR-429, hsa-miR-4291, hsa-miR-516a-3p, hsa-miR-516b-3p, hsa-miR-519a-3p, hsa-miR-519b-3p, hsa-miR-519c-3p, hsa-miR-519d-3p,
hsa-miR-520a-3p, hsa-miR-525-3p, hsa-miR-526b-3p, hsa-miR-617, hsa-miR-708-3p, hsa-miR-93-3p, hsa-miR-96-5p
